# DG(14:1n5/0:0/22:5n3)

Organism: Homo sapiens
Source: Harmonizome dataset HMDB Metabolites of Enzymes
Set type: metabolite
Association: protein-metabolite associations by manual literature curation
Measurement: association by literature curation

Genes (108):
PNLIP, PRKCQ, KSR2, STAC3, PLCB2, LIPC, DGKA, PLPP3, DGKH, PNLIPRP2, PRKCH, LIPG, PLCB1, PLCB4, PNLIPRP1, PLEKHM1, DGKB, DEF8, PLPP1, PNPLA3, GAL3ST1, LPL, AGK, PLCE1, PGS1,
DGKG, AKAP13, PITPNM1, MOGAT1, PRKCD, PLCH1, PRKCA, BRAF, TRPC3, RASGRP2, CIT, RAF1, UNC13A, ARAF, DGAT1, DGAT2, PRKCZ, DAGLA, VAV3, TRPC6, RAPGEF2, PLCD1, MOGAT3, PLCG2, TNS2,
CHPT1, PLCH2, CDC42BPG, AWAT2, SLC27A1, DGKD, PCYT1A, MOGAT2, KSR1, PLEKHM3, RASGRP4, DAGLB, PLCD3, VAV2, DGKI, UNC13B, CEL, PLPP2, AWAT1, PRKD1, DGKK, SGMS2, PRKCG, PNLIPRP3, PNPLA4,
TRPC7, MYO9B, ARHGEF2, ARHGEF28, DGKE, ARHGAP45, CDIPT, PLCD4, LIPE, UNC13C, DGAT2L6, PRKD2, DGKQ, PRKCE, GMIP, PLCG1, RASSF1, PRKD3, CDC42BPA, ROCK1, ROCK2, PLCB3, ARHGAP29, RASGRP1, CDS1,
SGMS1, PRKCB, LIPF, CDC42BPB, PRKCI, PNPLA2, CDS2, PLCZ1

Link: http://www.hmdb.ca/metabolites/HMDB56154
